Set: PMC9181267-mmc4.xls-FILTERED OLD-INFvsYOUNG-INF LUN-GSEA Name TOPORS
Species: Homo sapiens
Database: Enrichr library Rummagene transcription factors
Study: PMC9181267
Set type: gene sets mined from supplementary tables of open-access papers
Resource: https://rummagene.com/

Genes (1180):
FAM204A, HYCC1, TUBB4A, GRHPR, QTGAL, CDPF1, DCUN1D5, BLNK, RAB1A, LAT, SLC6A12, DENND6B, LIMK2, GFAP, ERLEC1, HPR, PLXNB3, MYL6, SLC32A1, DCBLD1, RAB44, THOC7, CDKN2A, SCIN, HHIP,
SEMA6B, HTATIP2, TMEM42, PRRT1, NRP1, CDC50B, SCN2B, GPC3, CHIC2, FUT8, CHL1, LPAR1, RPL24, SNAP25, COL6A3, TANK, TMPRSS2, CADM1, BTD, COX4I1, SLC6A7, ELK3, RGS9, CHKB, COL4A1,
AHNAK2, SLC6A4, COL6A5, FCN2, LDHA, KLK4, XPNPEP2, ITM2C, UBE2V2, PLEKHJ1, SDS, PSMD5, ARG1, GYG1, PREB, LDLRAD3, KLHL6, ATAD1, TTLL3, CEND1, PHPT1, MPZL1, WTAP, WNT5A, GNAS,
HPCAL1, C5AR2, SNX5, CTTNBP2, GSTP1, SH3PXD2A, ERP44, PLLP, FBLN2, ITM2A, PDE4C, IRF3, DUSP1, CST7, ATXN7L3, COL7A1, CNN1, S100A6, JCHAIN, PITPNM1, SLITRK6, DISP2, FERMT2, ALDOA, ATG2A,
SERF2, CDC37L1, LIN37, TERF1, EIF4A2, PEF1, TJP1, PRR15, AKR7L, PTPRZ1, SPINK2, NOS3, TSPAN12, MORC3, MFAP2, CERS4, ANXA2, TANGO2, SKIL, ZCCHC18, ADRA1A, ENTPD2, PTPRM, STEAP4, GPC1,
RPL27, ANKRD44, EGLN3, SLC37A2, PMPCA, TBC1D15, WWTR1, LRRN3, RYK, GALT, COL15A1, ESM1, LRRC73, PFDN5, ARL1, ALOX5AP, SNRPD3, AMPD2, LRP2, ROS1, ECH1, RGS19, SEMA4F, CACNA1C, DAG1,
ABHD12, TFPI, GSTO1, ATP2B2, TIMM23, PRDM5, NID2, LRP6, ADAM8, RGS5, STING1, EMILIN2, COL12A1, MYCT1, ADCK5, GPR37L1, TPCN2, PLVAP, GPT, KIFC2, FRMD4A, PRNP, ACAP1, ARPC5L, EMID1,
MACF1, ANK3, CASQ1, MEST, TBX5, SCARB2, SBDS, CD24, NDNF, REG1A, ARGLU1, ATG16L2, CRELD1, SHANK1, RIOK1, B3GAT1, CPT1C, EI24, NCK1, AMTN, METTL25, SLC2A14, EFCC1, PPIE, ERCC6L2,
NUP214, NRROS, CTSB, PPIC, CLN6, SERPINB1, IGFBP2, RPL28, TMEM94, IQCJ-SCHIP1, CCDC90B, PDZRN3, FCGBP, PLXNB1, TLR3, HDHD5, CFAP65, UBE3B, GPAA1, DCAF11, HEXA, ANTXR1, ARRDC1, ADAMTS19, RGS14,
CLIC1, SBF1, RPSA2, SLC25A22, SUPT4H1, SMIM12, STX1A, MAT2A, RAF1, IGFBP7, RPL39, MYH10, PIEZO2, AMPH, CYP46A1, PHYHD1, GALNT6, MLC1, TMX1, AIFM2, PSTPIP1, SUMO2, KCNAB2, PIANP, TRPC6,
TRIL, CITED2, PPP1R14C, SRXN1, CPLX2, RNF31, MGAT3, PSENEN, WNT16, THY1, MEOX2, KCNC1, ALOX5, RPL34, FBXO6, HP, DYRK2, PADI1, PRKAB1, APOLD1, PLXNB2, UGGT2, CYP2E1, PRSS50, TMEM243,
FOS, GTF3A, COX14, NAXE, FBN2, MPRIP, HP1BP3, MCL1, CALM1, KCNQ2, TMEM62, PHEX, ETS1, MSLN, HECTD2, G6PC3, S100A8, CALU, DACT1, MFAP4, CNIH1, RAB18, CREM, STIM2, TNF,
UBE2E1, CELSR2, ITGB7, RTKN2, ELOVL7, TKFC, DRC12, RUNDC3A, ROBO2, LSP1, PRDX5, IRX5, TMEM256, ARPC5, NT5M, EDC4, OTUB1, SNAI2, WNT2, MAP4K1, MAP4K5, PRRT2, SNAP91, PHKB, CAPG,
DLG4, ARL6IP4, PDIA3, NCKAP5, ZC3H3, KLF9, APOBEC1, RPS3, LMOD1, PKN3, FFAR2, ADAMTS5, NT5C3A, TEKT5, PAIP1, MRPL28, VPS16, ELOF1, FERMT3, RIF1, TSPAN17, RETN, MMP2, RPH3A, ADGRG1,
SPON1, SMIM22, CAD, TPGS2, TAGLN, SUMO3, RGS1, MTMR2, MEGF11, DLK1, SFR1, MCEMP1, SEMA4D, PTK2, RAC2, MASP1, SLC25A28, C4A, IL10RA, MICOS10-NBL1, SLC17A7, SRL, DYNLT3, MMP14, RHBDD3,
ADAM12, AOC3, SMARCAD1, TDRKH, TRPV2, ARHGAP25, CHI3L1, TOR2A, SLC49A3, PCTP, SESN3, AIFM3, ERRFI1, COXFA4L2, NET1, SLC31A1, FSTL1, FBXO31, ECM2, MYO1F, NR2F2, SLC5A6, SCRG1, GPC4, SLC38A5,
DPF1, COL6A1, IKBKE, VILL, PDE3A, P2RX1, EXTL2, PDE5A, REG1B, MIEF2, TOGARAM1, PCED1B, THOC6, MCRIP1, TBX4, CD69, ACY3, LAPTM5, SLC27A6, ITPKA, BTG2, SELPLG, DENND1C, UQCRC1, SNTG2,
RPL29, CTSF, SHISA2, SAMD5, PKP4, LOX, ZFYVE27, CYP2S1, PAG1, ACTG2, RPL37AP8, EGFL7, SLC8A2, VAMP8, CNGA2, SLC6A9, FN1, RAD23B, ARHGDIG, GAL, SLA, RAB37, RPL27A, LRRC25, FHL1,
UBE2L6, BMPER, TCEAL8, TEKT2, NCF2, SNX7, ABI3BP, LAMC2, CCDC141, GSTM1, S100A9, FGF13, CCNE2, LSS, PLPP3, LAMA4, SPHK1, SLC16A11, MPPED2, ANGPT1, ODAD1, ROBO1, NR3C1, ADAM15, NRBF2,
EOGT, RALA, LAMTOR2, DRAM1, APRT, CAB39L, FREM1, PCNP, PLEKHH2, RPLP2, SEC31A, TRAPPC14, RNF7, CYCS, MZB1, STX12, GRIN1, RNF128, POGLUT2, KIT, OCLN, NAT9, STAM, CUTA, SEMA4A,
ANGPTL1, MED29, HSPD1, MEX3C, TMEM191B, MTMR4, DERL3, DOC2A, CLSTN3, TMEM134, DHCR24, SDR39U1, TACR1, REV1, LGI4, FZD6, ITPK1, FARSA, AKR7A3, PIP4P1, PPP1R2P1, COL3A1, CDH11, MAML2, RAB13,
PDE4B, FBXO30, STOML1, HAP1, MGLL, CD1D, ASS1, TP53INP2, FCN1, PLA2G15, AHSA1, EGFLAM, CCT6A, NFAM1, CCDC146, POU2AF1, ATG101, HM13, ISLR2, NECAB3, PRDM1, TMEM139, OLFML1, TNFRSF11B, TIMM23B,
ARHGAP4, APLP1, DHX8, ATP13A1, NAA60, PCDH18, MT-ATP8, SCFD1, ANKRD13D, SNCB, TOB1, TGFB2, NOL9, LXN, AKR1B1, PSPH, TTPA, PRR3, EMP3, PLS3, CYYR1, ISLR, SRA1, PRKCQ, ITSN1,
KLHL25, VSIR, PTPRD, RAE1, TTYH2, TPM2, AGTR1, CAPN5, SERPINB7, FBP1, RCN2, MFN2, NBL1, HSF2, LYPLA2, SPRED2, SLC19A2, LRRC36, C4B, PAQR7, SLC7A5, PIAS2, EXOSC2, MRPS14, TMEM106B,
BMP5, BNIP3, LCN2, CLASP1, CD200, STK3, SPARCL1, RPS8, CCDC22, UBE2Q1, NDC80, LRRC23, CD180, EIF3F, TPM4, COL5A2, FBN1, ABCC2, MYO1B, TKT, RAP1GAP2, RPL31, RHPN1, CDO1, RUFY4,
CNTN3, ITGA9, SH3RF1, STXBP2, RAC3, PSME1, GP9, CES2, MUL1, TOM1, HCST, RPS27A, MACROD1, OSGIN2, GPM6B, STARD13, BCL2L15, PIM2, RPS6, SALL4, PLCB2, SERPINH1, PROSER2, WAS, CTSO,
EPB41L5, TEDC2, UNC5A, FAM131A, DOCK8, SEMA6A, TRIB3, CD3D, RPS3A, RECK, EPB41L2, COL1A2, KNDC1, UBE2D1, EMC8, LIMD2, SH3BGRL, FOXF1, RHOJ, TMEM222, PKN2, YWHAB, DPT, GIMAP4, ITIH5,
GPR132, LSM4, RPS11, PROK2, PLEK, RTN1, PFN1, IL11RA, TNPO2, F3, SNED1, TMEM141, SLC2A3, SH3BP1, CPZ, UBA7, DAP, AAMP, CASS4, ARL4A, RDX, TMEM198, RNF167, DOK2, PFKFB4,
PHLDA1, NPM1, RPL37A, PACSIN1, FAT3, BICC1, ATP6V1B2, C5AR1, SCAMP2, ADAM9, SMAP2, KCNIP2, RHOBTB3, WDFY4, SERF1B, FGR, LRRTM4, VRK3, SPRY4, KDR, LY6D, G6PD, COX6B1, SAAL1, WIF1,
LAMC1, PFKL, PCYT2, PSMD13, CD34, ABCA3, DNASE1L2, TRMT1L, NAGS, SLC45A3, ARHGDIB, TRIB2, TSHZ1, NBEAL2, TIMM21, UBE2A, LYVE1, TBX21, ANP32B, TCTN2, GUCY1B1, PCK2, PDE1B, ABCD1, OGN,
EDNRB, SPARC, CNN3, ANKRD54, LYZ, SCG3, THEM6, ARHGAP17, ADAP2, PDPN, ASPDH, MAP4, SH3BGRL3, GNAZ, FGFR1, DIPK2A, STUB1, CIDEA, EZH1, DNAH2, RPL38, PRXL2A, ASAH1, TSC22D2, NREP,
PPP1R2B, RETREG2, RACK1, TOPBP1, SDC2, ISCA1, MISP3, SSBP4, AQP1, PLPPR2, CTU2, PLK5, TBC1D10C, ABHD17B, NPTX1, ATP6V0E2, MAPK8IP2, SGK1, SLIT2, CDKN2D, TRAPPC1, CPLX1, PGC, ADGRL2, IGSF9,
PTGDS, PER3, UROD, SERBP1, SLC2A13, SERF1A, MS4A4E, TMEM86A, LMO3, RPSA, PDZK1IP1, TAF15, F2R, CLU, CDHR4, CA1, CFAP410, ALDH1A3, CTHRC1, MAFG, SSUH2, CACNG4, NAT1, TBC1D19, PIK3CD,
PHYHIP, LAMA2, ATF5, PRKCI, CAMK2N2, C4B_2, GIGYF1, TSPAN6, AKAP7, PROKR1, SLC25A20, NAT2, HMCN2, LARGE1, SLC9A5, PLSCR4, NEURL2, MYL9, BRSK2, COL4A3, MRPS11, IFT140, UCK1, ACTA2, CD63,
EMCN, GOLM2, MAU2, EGFL6, KRT5, TCIRG1, QKI, KIF5A, SEC14L5, YES1, SPRED1, GPR162, H3-5, SMC2, EIF4H, SMIM20, TSPAN14, VEGFD, ATG4D, TUBB3, ABTB1, RSPH1, EEF1A2, PLEKHM1, CCDC157,
PSD4, KIF1A, NFE2, PSPC1, EIF3I, ENTPD4, CCNL2, SHROOM4, TMEM41A, DPF2, MAPK13, KRT18, PCSK5, SGO2, ADAMTS1, TXNL4B, ZCCHC12, SEMA5A, SLC25A19, LIPH, UBA52, MINDY1, FGD3, BCAN, EEF1G,
LSG1, SH3BP2, SUSD4, GMFG, APH1A, EPHX2, MET, MYO6, TXN2, CHSY1, AGPS, PPP4R4, KHK, COL27A1, IGSF10, PTGES3, ACVR2A, TTC9, ADGRB1, CHORDC1, ANXA5, ERP29, CFAP100, PLOD2, RHOB,
UVRAG, LOXL1, WDR25, WWP2, DACH1, TREX1, ARFGAP2, NELL2, MAPRE3, CTDSP2, RESP18, IP6K1, SLC46A1, OTUD1, CD300LF, CCDC59, LIN7C, ITGB3, SEC24D, YWHAQ, EXTL1, TMEM130, NUDT3, HEBP1, SYTL1,
PCP4, HEATR3, DSTN, CCDC180, TEAD1, COL1A1, DGAT1, NECTIN3, PXDN, LY6E, CNKSR1, ADAMTS17, SIPA1L2, CDK8, NPY, SMARCA1, COLEC12, ZFYVE21, YPEL5, AOPEP, ARRDC3, PYCARD, LDHD, CCDC28A, CTSD,
SVBP, RPS14, NUSAP1, LAMA3, ELP6, NCDN, FLRT3, SGSM1, FOSB, ZNF821, TOX3, CYSTM1, PCDH17, SPSB2, PALLD, CASKIN1, UHMK1, LDB1, SRSF10, CTDNEP1, RPL18, SCUBE2, PIGU, JPH3, TLL1,
SLC16A10, NPR1, CIAO3, PLCG2, S100A14, RGS4, GP1BB, CRABP1, CCDC28B, STMN3, PSAP, FGF7, TYMS, VWA5B2, ABHD1, CORO7, RAB5A, ADGRB2, OLFM1, NKAIN1, PAPPA2, TALDO1, TMEM60, HDAC7, VEGFA,
CMTM7, AAR2, TRAFD1, TTBK2, RPS17, CFAP99, LAMP3, JUN, SLC67A1, MS4A4A, GORAB, PGRMC1, DIPK1B, PGGHG, SLC39A14, AP3S1, YIPF5, SNRNP70, HAAO, DDIT4, MGST3, RAB20, AKIRIN2, COQ8B, KLF16,
ARHGAP24, CFAP57, TMEM191C, DTNB, RPS24, ADK, C7, PIH1D1, URI1, GBE1, ADAMTSL4, PLTP, KLF15, NUAK2, ADCY5, FBXL16, PKM, ATP5MC1, DPYSL5, TLDC2, ARL2BP, IGSF3, MARCKS, SAP25, CLEC2L,
SLC3A2, H3-3A, DYNLT4, DNAJB4, MVD, UBXN11, SGCE, FAT4, IZUMO4, NID1, SEPTIN1, AQP9, AKR7A2, PON2, GAPDH, ECM1, CDHR3, SLC8A3, ANXA2P2, GSTM5, OAS1, RPL35A, MPDU1, UBXN2B, NOL3,
ERI3, POSTN, LOXL2, CLBA1, SERPINE1, RIN3, USP6NL, FBXO2, RBL1, HMCES, ASPN, PPP1R2, MAG, VAV1, CDH13, BAIAP2L1, ERICH2, CLN3, SNU13, AIP, TLR2, GPATCH3, PNO1, CDC34, COLGALT2,
KIF13A, FMNL1, CPNE7, UACA, CRLF1, SPINDOC, COL4A5, SPTBN2, COTL1, PFKP, GRK6, SPAG6, CCNI, ACOT7, CDK14, KHDRBS1, CDC25B, FIP1L1, SLC44A4, PSMD4, SEPTIN2, TCIM, EMP1, HYI, SEMA6D,
MAD2L2, EML3, CNDP2, HTRA1, RPL13, GFRA3, GALNT9, IRF2BP2, PNMA8B, SLC4A3, RAI14, MED21, NPNT, ADAMTS7, SFI1, SEMA3C, EDN3, PUS1, CD109, SYNGAP1, SPTSSA, COPRS, LUM, KYAT1, AKAP5,
PNP, TP53BP2, HMGCS2, APBA2, MAML3
